Compound: PD229589
Species: Homo sapiens
Database: Probes & Drugs

Targets (7):
- PKM (pyruvate kinase M1/2): biochemical pActivity 5.5
- ALDH1A1 (aldehyde dehydrogenase 1 family member A1): biochemical pActivity 4.55
- FTL (ferritin light chain): biochemical pActivity 4.85
- KRAS (KRas proto-oncogene, GTPase): biochemical pActivity 7.01
- TGR: biochemical pActivity 4.3
- FFP: biochemical pActivity 5.45
- RORC (RAR related orphan receptor C): biochemical pActivity 5.15
